Organism: Homo sapiens
Source: Harmonizome dataset GO Biological Process Annotations 2025
Set type: biological process
Association: gene-biological process associations from curated gene annotations
Measurement: association by literature curation

Genes (51):
- BSG (basigin (Ok blood group))
- CCL27 (C-C motif chemokine ligand 27)
- CCL28 (C-C motif chemokine ligand 28)
- CCL3 (C-C motif chemokine ligand 3)
- CD177 (CD177 molecule)
- CKLF (chemokine like factor)
- CLSTN1 (calsyntenin 1)
- CXADR (CXADR cell adhesion molecule)
- CXCL10 (C-X-C motif chemokine ligand 10)
- CXCL13 (C-X-C motif chemokine ligand 13)
- CXCL3 (C-X-C motif chemokine ligand 3)
- CXCL5 (C-X-C motif chemokine ligand 5)
- CXCL6 (C-X-C motif chemokine ligand 6)
- CXCL8 (C-X-C motif chemokine ligand 8)
- CXCL9 (C-X-C motif chemokine ligand 9)
- CXCR1 (C-X-C motif chemokine receptor 1)
- CXCR2 (C-X-C motif chemokine receptor 2)
- EDN1 (endothelin 1)
- EDN2 (endothelin 2)
- EDN3 (endothelin 3)
- EMP2 (epithelial membrane protein 2)
- FCER1G (Fc epsilon receptor Ig)
- FMNL1-AS1 (FMNL1 antisense RNA 1)
- GP2 (glycoprotein 2)
- IRAK4 (interleukin 1 receptor associated kinase 4)
- ITGB2 (integrin subunit beta 2)
- JAML (junction adhesion molecule like)
- LGALS3 (galectin 3)
- PDE4B (phosphodiesterase 4B)
- PECAM1 (platelet and endothelial cell adhesion molecule 1)
- PF4 (platelet factor 4)
- PF4V1 (platelet factor 4 variant 1)
- PIK3CG (phosphatidylinositol-4,5-bisphosphate 3-kinase catalytic subunit gamma)
- PIKFYVE (phosphoinositide kinase, FYVE-type zinc finger containing)
- PIP5K1C (phosphatidylinositol-4-phosphate 5-kinase type 1 gamma)
- PLA2G1B (phospholipase A2 group IB)
- PPBP (pro-platelet basic protein)
- PPIA (peptidylprolyl isomerase A)
- PPIB (peptidylprolyl isomerase B)
- PRTN3 (proteinase 3)
- PTGES2 (prostaglandin E synthase 2)
- S100A12 (S100 calcium binding protein A12)
- S100A8 (S100 calcium binding protein A8)
- S100A9 (S100 calcium binding protein A9)
- SAA2 (serum amyloid A2)
- SRP54 (signal recognition particle 54)
- SYK (spleen associated tyrosine kinase)
- TGFB2 (transforming growth factor beta 2)
- TREM1 (triggering receptor expressed on myeloid cells 1)
- UMOD (uromodulin)
- XCL1 (X-C motif chemokine ligand 1)

Gene set: neutrophil migration
The movement of an neutrophil within or between different tissues and organs of the body. (Gene Ontology, GO_1990266)
Link: http://amigo.geneontology.org/amigo/term/GO:1990266
